central nervous system vasculogenesis
Mus musculus, Gene Ontology annotations

The differentiation of endothelial cells from progenitor cells during blood vessel development, and the de novo formation of blood vessels and tubes in the central nervous system. The capillary endothelial cells in the brain are specialized to form the blood-brain barrier.

Identifier: GO:0022009
Parent terms: is a vasculogenesis
Aspect: biological process
Evidence codes: IEA electronic annotation; IGI genetic interaction; IMP mutant phenotype; ISO sequence orthology

Genes annotated directly (5):
- Rtn4 (reticulon 4): involved in, IMP PMID:23625008
- Wnt7b (WNT family member 7B): acts upstream of or within, IGI with Wnt7a PMID:19023080
- Ctnnb1 (catenin beta 1): acts upstream of or within, IMP PMID:19023080
- Eng (endoglin): involved in, IEA; ISO
- Wnt7a (WNT family member 7A): acts upstream of or within, IGI with Wnt7b PMID:19023080
